Transcription factor: SIRT3 (sirtuin 3)
Species: Homo sapiens
Database: TFLink, small-scale evidence

Targets (1):
- FOXO3 (forkhead box O3): inferred by curator [TRRUST]; PMID 23665396, 29087512
